# xenobiotic transport

Organism: Saccharomyces cerevisiae S288C
Source: Gene Ontology annotations
Aspect: biological process
Evidence codes: IDA direct assay; IEA electronic annotation; IMP mutant phenotype

The directed movement of a xenobiotic into, out of or within a cell, or between cells, by means of some agent such as a transporter or pore. A xenobiotic is a compound foreign to the organism exposed to it. It may be synthesized by another organism (like ampicilin) or it can be a synthetic chemical.

Genes annotated directly (1):
- YOR1 (ATP-binding cassette transporter YOR1): involved in, IDA PMID:23270647; IMP PMID:23270647

Genes annotated directly: involved in, IEA (4):
AQR1, PDR18, QDR2, SGE1

Further genes annotated to more specific terms (9):
- SNQ2 (ATP-binding cassette transporter SNQ2)
- YDR338C (uncharacterized protein)
- ERC1 (Erc1p)
- PDR15 (ATP-binding cassette multidrug transporter PDR15)
- VMR1 (putative ATP-binding cassette multidrug transporter VMR1)
- YHK8 (Yhk8p)
- PDR5 (ATP-binding cassette multidrug transporter PDR5)
- FLR1 (Flr1p)
- PDR10 (ATP-binding cassette multidrug transporter PDR10)

Identifier: GO:0042908
Parent terms: is a transport
Child terms with annotated genes: xenobiotic export from cell (9)
